# embryonic eye morphogenesis

Organism: Canis lupus familiaris
Source: Gene Ontology annotations
Aspect: biological process
Evidence codes: IBA biological aspect of ancestor; IEA electronic annotation

The process occurring in the embryo by which the anatomical structures of the post-embryonic eye are generated and organized.

Genes annotated directly (4):
- MFAP2 (microfibril associated protein 2): involved in, IBA; IEA
- FBN2 (fibrillin 2): involved in, IEA
- MFAP5 (microfibril associated protein 5): involved in, IEA
- FBN1 (fibrillin 1): involved in, IEA

Further genes annotated to more specific terms (10):
- FZD5 (frizzled class receptor 5)
- HIPK2 (homeodomain interacting protein kinase 2)
- PHACTR4 (phosphatase and actin regulator 4)
- PROX1 (prospero homeobox 1)
- SIX3 (SIX homeobox 3)
- SOX11 (SRY-box transcription factor 11)
- STRA6 (signaling receptor and transporter of retinol STRA6)
- TBX2 (T-box transcription factor 2)
- TH (tyrosine hydroxylase)
- TWIST1 (twist family bHLH transcription factor 1)

Identifier: GO:0048048
Parent terms: is a embryonic organ morphogenesis; is a eye morphogenesis
Child terms with annotated genes: embryonic camera-type eye morphogenesis (10)
